Organism: Homo sapiens
Source: UniBind robust binding sites (part 5 of 8)
Method: ChIP-seq peaks with a well-placed motif match, within 1000 bases of a transcription start site; from most of the collection's experiments

Genes with a site, most supported first, continued:
LINC00881, LXN, ENSG00000260572, ENSG00000206120, USP13, MCCC1, ABCC5, MIR1224, LINC02026, DYNLT2B, TM4SF19-AS1, ENSG00000272741, PCGF3-AS1, DGKQ, PPP2R2C, S100P, ENSG00000279859, NKX3-2, ENSG00000251516, ARAP2, ARAP2-AS1, ENSG00000205794, ATP10D, ENSG00000286294, PARM1,
NAAA, COPS4, CDS1, KLHL8, PPA2, ARSJ, HSPA4L, AC093916.1, NOCT, ENSG00000288785, NDUFC1, NAA15, ENSG00000273472, DCLK2, MAP9, DDX60, PALLD, CLCN3, ACSL1, RNU6-1055P, F11-AS1, LINC01511, TRIO, ENSG00000272057, SPEF2,
PTGER4, ENSG00000289540, MOCS2, MOCS2-DT, ENSG00000229666, MARVELD2, PTCD2, TNPO1, JMY, POLR3G, MBLAC2, MCTP1, ARSK, SKIC3, GPR150, LOC105379109, LINC01843, ENSG00000250692, VTRNA1-3, PCDHA12, ENSG00000278915, PCDHB16, ENSG00000279068, GNPDA1, PTTG1,
NUDCD2, CDHR2, FGFR4, ENSG00000289390, MGAT4B, RNF130, AC008443.9, LINC01600, LINC02521, ENSG00000271361, ENSG00000288612, CDYL, RREB1, DSP, DSP-AS1, SYCP2L, ENSG00000271888, LNC-LBCS, ALDH5A1, H2BC5, H2BC6, H2AC9P, H1-3, BTN2A1, H4C9,
ENSG00000290032, H4C12, ZSCAN23, ENSG00000225173, HLA-F, ENSG00000225864, HLA-L, PPP1R18, MDC1, FLOT1, ENSG00000272273, DDR1, PSORS1C1, MICB, VWA7, SLC44A4, EHMT2-AS1, C2, HLA-DMA, ENSG00000248993, AL645941.3, BAK1, NUDT3, TEAD3, ARMC12,
ENSG00000232909, CLPSL2, CDKN1A, DINOL, TBCC, SRF, SCIRT, LOC730101, GSTA4, RN7SK, PTP4A1, AL135905.1, LOC128125822, ENSG00000290002, ENSG00000286875, PNRC1, PNRC1-DT, CASP8AP2, NDUFAF4, CCNC, HACE1, ENSG00000271099, RTN4IP1, MTRES1, TRAF3IP2-AS1,
FYN, TUBE1, FAM229B, TSPYL4, CEP85L, AKAP7, MED23, ENPP3, SLC18B1, LOC124900217, ENSG00000232618, ENSG00000229017, PLAGL1, AL138916.1, AL138916.2, STXBP5, AGPAT4, ENSG00000249141, LOC102724511, LOC105378153, CHLSN, ELFN1, IQCE, AC072054.1, FOXK1,
MIOS, ENSG00000272894, COXFA4, AC007029.1, VWDE, AHR, LOC101927609, ENSG00000283321, OSBPL3, HOXA-AS3, RP9, ENSG00000290065, URGCP, URGCP-MRPS24, UPP1, ZPBP, ENSG00000287521, ZNF713, ENSG00000249773, ENSG00000289108, ENSG00000282381, GUSB, ENSG00000291153, PMS2P4, GSAP,
ENSG00000273341, RSBN1L, APTR, MAGI2-AS3, AKAP9, GJC3, AC004522.3, LOC105375423, MBLAC1, AC073842.2, UFSP1, POLR2J3-UPK3BL2, POLR2J3, NAMPT, NAMPT-AS1, STRIP2, WDR91, NUP205, RAB19, AC005229.4, EZH2, RNY4, LOC728743, NUB1, RHEB,
MNX1, FAM86B3P, LOC729732, ENSG00000284613, TUSC3, ZDHHC2, KCTD9, CDCA2, DPYSL2, RBPMS, RBPMS-AS1, WRN, PURG, ENSG00000247134, PLPP5, TACC1, ENSG00000289603, POLB, ENSG00000290028, ENSG00000253330, SNAI2, ENSG00000288761, BPNT2, HNF4G, ZBTB10,
AC009812.1, UBR5, LOC101927245, EMC2, TNFRSF11B, LOC101927588, DENND3, PARP10, VPS28, PSIP1, DENND4C, FOCAD, FOCAD-AS1, ELAVL2, AL161628.1, AL451137.2, MOB3B, ENSG00000285103, DNAJB5-DT, UNC13B, RUSC2, PIP5K1B, LINC01504, VPS13A, VPS13A-AS1,
RMI1, NXNL2, SEMA4D, BICD2, FGD3, SLC71A2, TRIM14, CORO2A, MSANTD3, RAD23B, ZNF883, ENSG00000291094, ENSG00000227482, WHRN, PDCL, SLC2A8, NIBAN2, STXBP1, SLC27A4, ENDOG, AL445645.1, TSC1, GFI1B, MIR548AW, MED22,
RPL7A, CARD9, ENSG00000289701, PHPT1, ENSG00000288873, NPDC1, SAPCD2, ENTPD8, NSMF, PLCXD1, CD99P1, MIR6089, LINC03112, ZRSR2, CDK16, GLOD5, HSD17B10, RRAGB, ENSG00000227486, TAF9B, CENPI, TCEAL1, ENSG00000288597, TBC1D8B, TSC22D3,
NCBP2L, AMOT, SLC25A43, NKRF, UPF3B, LOC105373334, ZDHHC9, MOSPD1, RTL8C, ENSG00000260081, TMEM187, PLXNA3, SLC10A3, ISG15, AL645608.1, LINC01342, HES2, AGMAT, ACTL8, MRTO4, EMC1, AL031005.2, ENSG00000236216, H3P1, ENSG00000232298,
RCAN3, RHCE, AUNIP, AL033528.2, FAM76A, AL020997.5, PPP1R8, ENSG00000286433, SMPDL3B, DNAJC8, ATP5IF1, ENSG00000290123, SNORA61, FABP3, COL16A1, GJB3, ZMYM1, PSMB2, MYCL, SLFNL1, SVBP, KDM4A, ENSG00000284989, RNU5F-1, RNU5D-1,
RPS8, SNORD46, AL592166.1, SNORD55, RAD54L, MIR4781, CDCP2, DOCK7, DOCK7-DT, PGM1, DNAJC6, ENSG00000290094, WLS, LRRC40, PRKACB, AC092807.3, LRRC8B, AL596214.1, ZNF644, H3P3, EVI5, FNBP1L, ENSG00000224093, SLC44A3, SLC44A3-AS1,
SLC71A1, ENSG00000288826, EPS8L3, AL450468.2, AHCYL1, TAFA3, MIR942, RNVU1-4, GPHRB, RNVU1-2, MIR6077, RNVU1-27, AC242842.1, ENSG00000284964, ECM1, ENSA, LOC112268239, RFX5, RFX5-AS1, SELENBP1, S100A4, S100A3, S100A1, S100A13, ATP8B2,
CHRNB2, LOC107985206, MIR4258, THBS3-AS1, MIR92B, AL353807.2, GLMP, CRABP2, PRCC, IFI16, DCAF8, TOMM40L, ATP1B1, LINC01681, ENSG00000120341, TOR1AIP2, KIAA1614-AS1, LGR6, KDM5B, KLHL12, GOLT1A, ENSG00000226330, RASSF5, MAPKAPK2, IL19,
C1orf116, AC092803.4, AC092803.1, LYPLAL1, LYPLAL1-DT, DEGS1, LOC105373289, MAP10, ENSG00000282097, LINC02961, LYST, DESI2, AL513303.1, AKR1E2, AL355303.1, FAM107B, HACD1, ANKRD26, SVIL-AS1, LOC105376473, SVIL, AL590068.1, ZEB1-AS1, CCNY, ENSG00000271335,
ZNF248, ENSG00000236514, HSD17B7P2, ENSG00000254929, MAPK8, ASAH2B, AL589794.2, STOX1, TSPAN15, MACROH2A2, CHST3, DNAJC9, DNAJC9-AS1, CCSER2, PTEN, KLLN, MLDHR, FAS, ACTA2, IFIT5, ANKRD1, PCGF5, PDLIM1, HOGA1, ENSG00000249967,
AVPI1, SLC25A28, ENSG00000260475, ERLIN1, BTRC, FBXL15, ENSG00000289744, LOC102724351, CFAP58, CFAP58-DT, PDZD8, TACC2, EEF1AKMT2, ENSG00000258539, DOCK1, STK32C, ADAM8, CALY, ENSG00000289568, AC136475.5, AP006621.4, PANO1, CD81, ART5, CYB5R2,
LMO1, SWAP70, ENSG00000254554, AMPD3, PARVA, NCR3LG1, AC124798.2, ENSG00000255270, ENSG00000171714, CCDC34, PRRG4, ENSG00000220204, PDHX, APIP, C11orf96, CRY2, TMEM109, TMEM109-DT, ASRGL1, AP003306.2, RNU2-2, MIR194-2HG, FOSL1, CD248, BBS1,
RBM4B, SYT12, ENSG00000256514, AP003419.3, FAM86C2P, ENSG00000255606, AP000593.4, STARD10, KCNE3, SPCS2, XRRA1, EMSY, MYO7A, TENM4-AS1, FAM181B, AP000943.1, ENSG00000255666, CFAP300, ENSG00000270868, BIRC3, PDGFD, GUCY1A2, ACAT1, AP002433.1, PPP2R1B,
USP28, AP000757.2, AP001267.2, ENSG00000255239, NLRX1, LOC124900316, ENSG00000255045, ESAM-AS1, EI24, DCPS, TIRAP-AS1, GSEC, ARHGAP32, B4GALNT3, IFFO1, MIR141, MIR200C, MIR200CHG, CLSTN3, LOC100419928, RPS20P28, C3AR1, ENSG00000255790, CREBL2, RPL37AP9,
LINC01559, MGST1, BMAL2, DENND5B, PRICKLE1, AMIGO2, PCED1B, TMEM106C, ENSG00000279840, PRPF40B, DIP2B, TMT1A, ENSG00000289695, CSRNP2, AC068987.2, TMDD1, ITGA5, NCKAP1L, TMT1B, AC025162.1, ERBB3, ANKRD52, PTGES3, NAB2, GLI1,
LOC124902947, AGAP2, METTL1, EEF1AKMT3, ENSG00000257921, SLC16A7, DYRK2, NAP1L1, SYT1, ENSG00000258048, PAWR, METTL25, CCDC59, LRRIQ1, TSPAN19, ALX1, VEZT, FGD6, CDK17, SSH1, DRC10, TPCN1, FBXO21, SETD1B, CDK2AP1,
ENSG00000178882, LOC105370047, ENSG00000280354, UBC, MIR5188, ENSG00000279650, AC138466.1, LINC02361, MIPEPP3, LOC101928764, LINC00327, MTMR6, USP12, B3GLCT, WBP4, DNAJC15, ENOX1, AL162713.1, AL162713.2, LCP1, CAB39L, ARL11, LINC00355, LMO7, LMO7-AS1,
FBXL3, MYCBP2-AS1, AC001226.1, GPC5, GPC6, AL354811.1, ZIC2, PCCA, ENSG00000274605, IRS2, ENSG00000233695, ANG, AL161668.4, TRD-AS1, SLC7A7, DHRS4, PCK2, CIDEB, LTB4R2, NFATC4, LINC02282, SPTSSA, SNX6, NKX2-1, ENSG00000257520,
FOXA1, TTC6, CCDC198, ARMH4, HIF1A-AS3, FNTB, AC004817.2, AC005280.1, ACOT4, ENSG00000288797, BBOF1, ENTPD5, ZC2HC1C, NRXN3, GALC, IFI27L2, BDKRB1, ENSG00000259059, ENSG00000258620, MOK, RNU6-244P, TRAF3, KLC1, LINC02280, MIR4710,
LOC124903398, RPS20P33, ENSG00000257341, IGHV4-80, UBE3A, DPH6, DPH6-DT, ENSG00000288808, SPRED1, TSLIG3B, PLCB2, CCDC9B, DISP2, ENSG00000289148, OIP5-AS1, MAPKBP1, SERF2, AC090527.3, AC023906.3, ANXA2, DIS3L, DIS3L-AS1, CALML4, ENSG00000289998, ENSG00000245750,
CT62, NEIL1, RCN2, ADAMTS7, RNU6-380P, MESD, ADAMTSL3, ZSCAN2, MIR1469, AC015712.1, GCAWKR, PCSK6, PCSK6-AS1, ENSG00000286901, METRN, HAGHL, NME3, FLYWCH2, HCFC1R1, THOC6, LINC01569, SMIM22, NAGPA-AS1, DEXI, LINC02130,
PDXDC1, PKD1P6, AC126763.1, MIR3180-4, ABCC1, ENSG00000259925, THUMPD1, LOC107984888, CDR2, CDR2-DT, ARHGAP17, ENSG00000260714, SBK1, LOC124903670, LOC112694756, AC026471.4, RBL2, IRX3, LPCAT2, ENSG00000261439, AMFR, ADGRG1, KIFC3, NDRG4, ENSG00000245768,
B3GNT9, ELMO3, HSD11B2, AC009061.1, CARMIL2, ENKD1, C16orf86, ZFP90, CDH1, RNU6-23P, RPS27P26, AC010547.2, ZNF821, PMFBP1, AC009053.2, PDPR2P, C16orf46-AS1, ENSG00000197943, RPH3AL, ENSG00000262294, RN7SL774P, CHRNE, ASGR1, CLDN7, ENSG00000288748,
VAMP2, AC005304.1, TTC19, ZSWIM7, RASD1, ENSG00000274836, KSR1, AC010761.6, AC010761.5, NUFIP2, AC104564.4, RNF135, EVI2B, SUZ12, RHOT1, CDK5R1, GGNBP2, DHRS11, FBXL20, AC005288.1, CDK12, RARA-AS1, CAVIN1, ATP6V0A1, EZH1,
WHSC1L2P, ARHGAP27, ENSG00000264070, ENSG00000291175, ENSG00000263293, TBKBP1, COPZ2, MIR152, SPOP, SLC35B1, AC015795.1, RSAD1, ENSG00000278963, MIR4736, RNF43, ENSG00000285897, CD79B, ENSG00000285947, PITPNC1, MAP2K6, KCNJ2, KCNJ2-AS1, AC097641.2, GPRC5C, CD300C,
SUMO2, NUP85, MYO15B, ITGB4, UNK, FBF1, RNF157-AS1, FOXJ1, AANAT, UBE2O, TMC8, EIF4A3, ENSG00000279259, ENSG00000185168, MAFG, ENSG00000279066, RAB40B, ENSG00000289945, THOC1, ENSG00000263884, LPIN2, LINC00667, ENSG00000264575, AP001496.2, LINC00668,
VAPA, AC006238.1, MIR4526, SLC35D4, OSBPL1A, DSG2, LOC105372143, PMAIP1, AC090409.1, HMSD, CYB5A, TSHZ1, LOC124904332, CDC34, AC012615.5, MOB3A, OAZ1, ENSG00000273734, ZNF555, FSD1, AC104521.1, PLIN5, UHRF1, LOC105372253, TNFSF9,
ENSG00000267952, PNPLA6, SNAPC2, ENSG00000283108, SHFL, AP1M2, SLC44A2, ZNF69, GET3, ENSG00000267582, MISP3, MIR1199, HACL2, NWD1, IQCN, JUND, ENSG00000277013, ENSG00000289539, LSM14A, FXYD5, USF2, NPHS1, NFKBID, ENSG00000267786, ZFP30,
SPINT2, CAPN12, AC011455.1, ENSG00000187534, CCNP, AKT2, CEACAM21, IRGQ, NKPD1, PPP5C, ENSG00000269151, DACT3, ENSG00000278999, FTL, SNORD35B, IL4I1, ATF5, NUP62, POLD1, DNAAF3-AS1, PTPRH, COX6B2, ZNF671, ZNF8-ERVK3-1, ZNF8-DT,
ZNF8, FAM110C, GRHL1, LOC105373422, MIR3681HG, LINC00954, DTNB, HADHB, FEZ2, RNU6-951P, COX7A2L, DYNC2LI1, ENSG00000228481, MSH2, NRXN1, CIMIP6, SANBR, LOC105374796, DQX1, LOC102724497, AC022210.2, ATOH8, NCAPH, FER1L5, POU3F3,
AC018730.1, MERTK, ENSG00000237753, PSD4, TMEM177, AC012508.1, AC012508.2, AMER3, LOC124907890, AC097532.2, AC097532.3, MGAT5, LRP1B, RBM43, BAZ2B, PLA2R1, GRB14, COBLL1, SCN9A, WIPF1, INPP1, NABP1, ENSG00000288900, C2orf69, LOC101927687,
ABCB6, DOCK10, ENSG00000204121, AC068134.2, INPP5D, RAB17, RAB17-DT, FARP2, AP5S1, SNAP25, SNAP25-AS1, AL132765.2, RRBP1, RBBP9, RIN2, AL121761.1, ENSG00000274173, ABHD12, EPB41L1, ACTR5, MYBL2, MIR3646, ENSG00000283142, LOC101929863, ENSG00000243995,
LOC105372630, AL162458.1, ELMO2, LOC100131496, SNAI1, PEDS1-UBE2V1, PEDS1, CEBPB, CEBPB-AS1, ZNF217, BCAS1, PFDN4, GNAS-AS1, ENSG00000274491, ENSG00000275069, MIR3195, PSMA7, SS18L1, SLCO4A1, AL357033.1, MIR647, MIR1914, LOC102724159, SAMSN1, AJ009632.2,
AP001172.2, ENSG00000156273, ENSG00000237945, RNU6-992P, RIPPLY3, GET1-SH3BGR, UMODL1, UMODL1-AS1, TFF3, AGPAT3, ADARB1, COL6A2, ENSG00000227438, UFD1, CDC45, P2RX6, GUSBP11, ENSG00000290440, SGSM1, ASPHD2, ZNRF3, ENSG00000249590, MTFP1, MORC2-AS1, RBFOX2,
NPTXR, APOBEC3C, ENSG00000284554, CBX7, RBX1, EP300-AS1, SERHL2, PARVG, PRR5-ARHGAP8, ENSG00000197182, MIR3667HG, MIOX, ENSG00000251322, ITPR1-DT, ITPR1, PRRT3-AS1, AC022007.1, BRK1, IQSEC1, SH3BP5, EOMES, CMTM8, SCN5A, RPL14, C3orf86P,
ZNF660, EXOSC7, SNORD13P3, COL7A1, UBA7, MON1A, SEMA3F-AS1, SEMA3B, HYAL3, NAA80, LOC101928965, ABHD14A-ACY1, ABHD14A, WDR82, SFMBT1, ENSG00000280417, TKT, FRMD4B, SAMMSON, ENSG00000163602, CNTN3, ZNF717, CRYBG3, ENSG00000282527, CLDND1,
CLDND1-AS1, RNU6-865P, DUBR, AC092468.1, ADPRH, ENSG00000272967, HCLS1, ILDR1, PARP14, SEMA5B, TMCC1, ACP3, ENSG00000243832, SLC35G2, GK5, AC072028.1, GYG1, TM4SF1, MED12L, MECOM, ACTRT3, AC078802.1, PRKCI, AC104640.1, MTHFD2P7,
H3P13, AC083801.2, MCF2L2, CAMK2N2, FAM131A, CLCN2, NMRAL2P, ETV5, GPS2P2, RPL39L, LOC102724877, ENSG00000232874, ENSG00000289385, FAM43A, ACAP2, PPP1R2, FYTTD1, ZNF718, ENSG00000273179, HTT, HTT-AS, MRFAP1, LOC389199, SLC2A9-AS1, ZNF518B,
ENSG00000287154, PACRGL, ZCCHC4, AC110790.1, ENSG00000261761, LIMCH1, DCK, CXCL8, CXCL2, ENSG00000289241, AREG, BTC, SEPTIN11, ENSG00000289586, FRAS1, WDFY3, WDFY3-AS2, SNCA, SNCA-AS1, AC096577.1, PITX2, UGT8, AC093752.2, ANXA5, ENSG00000248795,
SMAD1, NR3C2, ENSG00000288637, TLR2, DCHS2, ENSG00000249819, ENSG00000286256, SLC12A7, ENSG00000279908, IRX2, ENSG00000186493, ANKRD33B, ANKH, GUSBP1, OXCT1, FBXO4, PAIP1, EMB, ISL1, ISL1-DT, MAP3K1, PLK2, PDE4D-AS1, WDR41, TBCA,
ARSB, ENSG00000250362, AC104123.1, ENSG00000271849, YTHDC2, RNU6-373P, DMXL1, ENSG00000249494, AC011416.3, ENSG00000249421, PCBD2, ENSG00000279799, ENSG00000275646, PURA, LOC124900193, HBEGF, AC005618.1, PCDHGB2, PCYOX1L, ENSG00000253618, SYNPO, FAXDC2, AC008676.1, CCNJL, LOC105377730,
ENSG00000289170, MSX2, KIAA1191, UNC5A, MXD3, ENSG00000246334, B4GALT7, TRIM7, SERPINB6, DCDC2, CMAHP, H3C2, H2AC7, H2BC7, ENSG00000282988, H2BC15, H2AC15, H3C11, ZSCAN26, ENSG00000276302, ENSG00000227262, HLA-K, HSPA1A, HSPA1L, EHMT2,
PPT2, PPT2-EGFL8, LOC100507547, ENSG00000285085, PHF1, GRM4, MAPK13, TFEB, USP49, PPP2R5D, PPP2R5D-DT, ENSG00000231881, ENSG00000225730, ADGRF4, ENSG00000225613, ENSG00000231441, SH3BGRL2, GPR63, RWDD1, ENSG00000289304, RNF217, RNF217-AS1, VNN2, MAP7, MAP7-AS1,
LOC102723690, ENSG00000234147, AIG1, PHACTR2, SAMD5, SASH1, ZC3H12D, NUP43, ULBP1, CCDC170, TMEM242, ENSG00000271040, TAGAP, ENSG00000288845, ENSG00000289838, GPER1, LINC02983, CRPPA, RAPGEF5, KLHL7, ENSG00000230658, RPS2P32, FAM221A, AC006026.3, MTURN,
GGCT, FKBP9, PSMA2, MRPL32, ENSG00000256646, MRPS24, MIR6838, IKZF1, TPST1, KCTD7, ENSG00000284461, AC211476.2, BAZ1B, ELN-AS1, PCLO, ELAPOR2, STEAP4, CDK6, SAMD9, VPS50, CASD1, PPP1R9A, PON2, STAG3, GPC2,
PMS2P1, ENSG00000272752, ENSG00000290682, MUC3A, VGF, MOGAT3, AC005086.2, ORAI2, POLR2J2, POLR2J2-UPK3BL1, PIK3CG, HBP1, MDFIC, FAM3C, NDUFA5, ENSG00000289434, TSPAN33, UBE2H, ENSG00000244036, MEST, ENSG00000277269, LINC00513, RPL15P11, AC015987.1, ADCK2,
TMEM178B, AC004918.4, GHET1, ZNF282, LOC155060, ZNF775, FASTK, ENSG00000241456, ARHGEF10, PRAG1, ENSG00000248538, NEIL2, VPS37A, CNOT7, LZTS1, HR, HRURF, C8orf58, LOXL2-AS1, ADAM28, ENSG00000287185, DUSP4, MIR3148, AC068672.1, AC124067.4,
ZNF703, ENSG00000276685, ATP6V1G1P2, LYPLA1, ASPH, MIR4470, ARMC1, EYA1, ZC2HC1A, ENSG00000286675, CA2, ENSG00000253549, TP53INP1, SNTB1, ENSG00000272502, ENSG00000280326, AC108002.1, GRINA, AL354707.1, ANKRD18B, GRHPR, ENSG00000172014, FXN, ENSG00000289159, PCSK5,
RASEF, AGTPBP1, GAS1, AL583839.1, SLC71A3P, SLC31A2, RNF183, ATP6V1G1, CUTALP, PPP6C, CFAP157, ENG, AL353803.4, C9orf50, NCS1, PRRC2B, SLC2A6, QSOX2, NOTCH1, ENSG00000272679, AL807752.3, CYTH1P1, GK, RPS11P7, ENSG00000288856,
ENSG00000231566, RNU6-722P, MAGIX, ENSG00000235382, CHIC1, MAP2K4P1, XIST, JPX, ENSG00000274430, ENSG00000276784, ARMCX2, ZMAT1, DOCK11, UBE2A, OCRL, ENSG00000228089, NSDHL, CETN2, LOC124905237, ZFP92, DUSP9, TTLL10, MXRA8, PRKCZ, PRKCZ-DT,
AL590822.1, LOC124903824, MEGF6, ICMT, ESPN, PIK3CD, MFN2, AL096840.2, VPS13D, PLEKHM2, ENSG00000286898, LINC02783, KLHDC7A, CAMK2N1, ECE1, KDM1A, TEX46, ASAP3, SRRM1, MIR4425, PAQR7, PDIK1L, UBXN11, NR0B2, SNORA73A,
ENSG00000231468, AL009181.1, AL357500.1, LINC01756, SERINC2, TMEM39B, AL445248.1, CCDC28B, LCK, ZNF362, C1orf216, AGO1, MNMIP1, EVA1B, MACF1, PPIEL, MFSD2A, SCMH1, TMEM125, C1orf210, ATP6V0B, ENSG00000291138, DMRTA2, AL049637.2, ENSG00000290102,
TTC39A-AS1, EPS15, MRPL37, CYB5R5, MIR4422HG, PDE4B, ACADM, ENSG00000230863, ENSG00000271576, SAMD13, PKN2-AS1, PKN2, GBP3, GFI1, TLCD4-RWDD3, S1PR1, CFAP276, ATXN7L2, AMIGO1, CHI3L2, OLFML3, TENT5C, TENT5C-DT, NBPF20, RNVU1-31,
NUDT17, ENSG00000280649, H2BC18, ARNT, PRUNE1, C1orf56, AL391069.1, CGN, AL450992.1, AL358472.3, ZBTB7B, MUC1, ASH1L-AS1, LOC124904686, MEX3A, ENSG00000289593, SH2D2A, AIM2, ENSG00000290105, ATF6, ATF6-DT, OLFML2B, RGS4, FAM78B, CD247,
MPZL1, MPC2, DCAF6, PRDX6, TEX35, LOC101928866, XPR1, CACNA1E, LAMC2, NMNAT2, PLA2G4A, BRINP3, BRINP3-DT, NAV1, PPP1R12B, AL592146.2, TMCC2, BLACAT1, AC244034.2, FCMR, CD55, RCOR3, SUSD4, AC138393.3, TMEM63A,
GJC2, RNA5SP18, CCSAP, ABCB10, C1orf198, ENSG00000223393, EGLN1, SIPA1L2, SLC35F3, LINC01348, LOC105373220, CATSPERE, TRIM58, ENSG00000289882, MANCR, ENSG00000287023, RNU6-535P, ENSG00000289920, SEC61A2, OPTN, ENSG00000289266, SEPHS1, ENSG00000289585, TRDMT1, ST8SIA6,
NEBL, ENSG00000231920, ARHGAP21, BAMBI, LOC105376479, ENSG00000237797, ENSG00000217094, ENSG00000288987, ENSG00000288893, ZNF37BP, ENSG00000226808, AL138760.1, TFAM, ANK3, ZNF365, LOC283045, AC067751.1, AC022387.2, RUFY2, MICU1, MYOZ1, CHCHD1, ENSG00000288823, LRMDA, AC010997.2,
ENSG00000235924, DYDC2, TSPAN14, RNLS, ENSG00000289952, ANKRD22, ENSG00000275693, IFIT3, RPP30, HHEX, EXOC6, HELLS, ENSG00000234026, MMS19, UBTD1, MARVELD1, GOT1, GOT1-DT, KAZALD1, FGF8, PSD, ENSG00000272933, ARL3, SFXN2, ENSG00000234393,
CCDC186, MIR2110, GFRA1, HSPA12A, ENO4, INPP5A, ENSG00000224758, IFITM1, ENSG00000287935, MOB2, FAM86GP, TRIM6, TRIM6-TRIM34, TRIM5, AC107884.2, BMAL1, ENSG00000290083, COPB1, TMEM86A, BBOX1, ABTB2, FJX1, PRDM11, LINC02716, SPI1,
SLC43A3, SLC43A1, AP001363.2, VEGFB, AP001453.1, CCDC88B, RASGRP2, CDC42EP2, LOC105369344, ENSG00000290057, MASCRNA, FAM89B, NPAS4, MRPL11, SPTBN2, RHOD, TBC1D10C, ACY3, ALDH3B2, LRP5, CPT1A, PDE2A, PDE2A-AS1, P2RY6, ARHGEF17,
PGM2L1, AP001372.1, ENSG00000255326, GAB2, FZD4, FZD4-DT, ENSG00000261645, ENSG00000245552, TMEM123-DT, KBTBD3, AASDHPPT, RAB39A, NCAM1, RNF26, ENSG00000229386, CHEK1, ENSG00000288907, BARX2, NFRKB, ST14, ENSG00000279711, IGSF9B, AC005293.1, TSPAN9, ENSG00000285238,
PTMS, AC018653.3, RIMKLB, ENSG00000214826, LOC374443, GABARAPL1, FAM234B, RN7SKP134, PPFIBP1, SINHCAF, AC090630.1, RHEBL1, DHH-AS1, TUBA1B, KRT80, ITGB7, HOXC13-AS, ENSG00000273049, HOXC4, ZNF385A, AC079313.2, SUOX, LYZ, TBC1D15, TPH2,
LNCOG, OSBPL8, ENSG00000257526, CSRP2, ACSS3, LINC01619, LINC02391, AC089983.2, SLC41A2, NUAK1, RNU7-94P, WSCD2, SELPLG, ENSG00000279925, RASAL1, MAP1LC3B2, LINC02440, COQ5, ENSG00000280138, AC145423.3, DNAH10, ENSG00000279087, ENSG00000256128, AC073578.2, GJB2,
ENSG00000289217, CDK8, LINC00543, RFC3, DCLK1, SPART-AS1, SPART, LHFPL6, ENSG00000289852, ENSG00000225727, ENSG00000251015, LRRC63, RUBCNL, SUCLA2-AS1, RCBTB2, CDADC1, ENSG00000288743, SETDB2, ENSG00000176124, ENSG00000275559, ENSG00000276089, CKAP2, CKAP2-DT, DACH1, DOCK9,
GPR18, CLYBL, AL355338.1, COL4A2-AS1, PRECSIT, MCF2L, ENSG00000235280, ENSG00000289354, GRTP1, TRAV14DV4, TRAV9-2, PRMT5, SLC7A8, JPH4, DHRS4L2, REC8, NOVA1, NOVA1-DT, FOXG1, PRKD1, RPL23AP8, BRMS1L, AL162311.3, MIPOL1, KLHDC1,
RN7SL3, NIN, STYX, AL352979.4, SAMD4A, NAA30, AL139021.1, GPR135, CDC50B, SNAPC1, GPHN, PLEK2, LOC107984709, PLEKHD1, AL157996.2, SLC8A3, PCNX1, SIPA1L1-AS1, ACOT2, MIR4505, MIDEAS-AS1, TSHR, STON2, RNU6-835P, EML5,
LINC00642, LINC02317, LINC02321, DGLUCY, CCDC88C-DT, TC2N, PPP4R4, BDKRB2, ENSG00000258691, LINC02325, CCDC85C, AL132711.1, AL118558.3, ENSG00000289482, DYNC1H1, MIR4309, CDC42BPB, MIR203A, MIR203B, INF2, AL583722.4, GPR132, NUDT14, ENSG00000257622, CRIP1,
ENSG00000228757, IGHVIII-47-1, CYFIP1, LINC02352, ARHGAP11A, ENSG00000262728, ARHGAP11A-SCG5, RASGRP1, PAK6-AS1, RPUSD2, C15orf62, SPINT1, SPINT1-AS1, PLA2G4F, CAPN3, PDIA3, CATSPER2P1, GATM, AC025580.3, ENSG00000259354, GNB5, ENSG00000259577, RFX7, SMAD3-AS1, ENSG00000260007,
NOX5, MPI, ENSG00000275645, TBC1D2B, SH2D7, DNAJA4, DNAJA4-DT, RASGRF1-AS1, BNC1, ZNF592, KIF7, RN7SL363P, ENSG00000258754, ENSG00000289464, NR2F2-AS1, ARRDC4, FAM169BP, ENSG00000259341, ALDH1A3, DECR2, CCDC78, AC009041.1, JPT2, NOXO1, NHERF2,
AC009065.7, CCNF, TEDC2-AS1, SNORA3C, KREMEN2, BICDL2, AJ003147.1, ENSG00000285952, UBN1, GLYR1, NAGPA, MIR365A, ARL6IP1, ENSG00000260342, LOC124903658, TMC5, VPS35L, SMG1P3, AC005632.3, USP31, PLK1, PRKCB, IL4R, AC106739.1, SPN,
DOC2A, CORO1A, BCL7C, MIR762, ORC6, DNAJA2, DNAJA2-DT, ABCC11, ENSG00000260184, NKD1, LINC02169, AC007491.1, AC092140.1, AC026461.3, MT1X, ENSG00000259827, CFAP69P1, ADGRG3, GOT2, HSF4, AC027682.6, TANGO6, HAS3, AC012184.1, MARVELD3,
AC009097.2, LDHD, ENSG00000280152, TMEM231, LINC01229, MAFTRR, HSD17B2, OSGIN1, ENSG00000289551, LINC02139, MIR5093, AC018695.6, NXN, RAP1GAP2, RAP1GAP2-AS1, TRPV3, NCBP3, P2RX1, ENSG00000262302, NEURL4, FGF11, DNAH2, CHD3, SNORD118, TMEM107,
ENSG00000266824, RNF222, LINC02090, ENSG00000225442, MIEF2, MFAP4, ALDH3A1, ULK2, ENSG00000263368, LGALS9, ERAL1, ENSG00000263709, ATAD5, LNCMB1, SLFN12L, LHX1-DT, NPEPPSP1, RDM1P5, CASC3, KRT36, FKBP10, KAT2A, TUBG1, RETREG3, PLEKHH3,
MPP2, PPY, LSM12, FZD2, CRHR1, ENSG00000261575, ENSG00000291018, NFE2L1, ENSG00000239552, PRAC2, MIR3185, ENSG00000273750, ENSG00000277542, HOXB13, CALCOCO2, ENSG00000251461, PHB1, DLX3, PDK2, LOC101927253, AC015813.1, MKS1, LPO, LOC105371841, LINC02875,
LIMD2, AXIN2, ENSG00000279361, ENSG00000267653, SOX9-AS1, LINC00469, MIR4738, UNC13D, AC111170.1, LOC400622, AC021683.5, SYNGR2, ENGASE, ENSG00000279692, FSCN2, RAC3, FOXK2, AC144831.1, ENSG00000177337, L3MBTL4, PRELID3A, SPIRE1, CABLES1, KCTD1, DTNA,
AC011815.2, ENSG00000267337, SIGLEC15, KATNAL2, MIR4744, DOK6, ENSG00000264845, SOCS6, AC090457.1, ZNF516-AS1, PARD6G-AS1, MADCAM1, GZMM, FSTL3, PALM, ENSG00000267530, LOC101928450, PRTN3, ENSG00000279753, ENSG00000267736, ENSG00000288704, MBD3, ZFR2, ENSG00000289543, FUT6,
ENSG00000267740, AC025278.1, PEX11G, CERS4, ENSG00000266950, LOC124900430, RPL10P15, AC011511.3, ICAM3, KANK2, ENSG00000267174, ECSIT, ACP5, ENSG00000214189, ENSG00000290812, ENSG00000213297, ZNF625, ENSG00000230310, MAN2B1, WDR83, AC018761.2, SYCE2, RFX1, AC022098.4, SMIM46,
PTGER1, TECR, MIR639, ENSG00000268564, CYP4F12, KLF2, FCHO1, B3GNT3, IL12RB1, RAB3A, AC005759.1, PDE4C, MIR3189, KLHL26, HOMER3, ENSG00000269019, SLC25A42, ENSG00000289297, RPSA2, NUDT19, ENSG00000267475, HPN, ENSG00000288731, ENSG00000289246, PMIS2,
RBM42, LINC01535, ZNF540, ZNF571, DPF1, AC104534.1, BLVRB, SPTBN4, ITPKC, ERICH4, ATP1A3, ENSG00000285505, POU2F2, ENSG00000254887, ZNF428, KLC3, ENSG00000267395, LOC93429, DACT3-AS1, C5AR2, MEIS3, AC010519.1, FUT1, PPP1R15A, ENSG00000268157,
FLT3LG, ENSG00000273189, MIR150, ZNF578, AC010332.3, ZNF677, CDC42EP5, DNAAF3, BRSK1, SSC5D, CCDC106, ZNF444, ZFP28, ZFP28-DT, ZNF814, ZNF329, AC108488.1, ENSG00000289136, AC012456.2, TTC32, ENSG00000271991, RHOB, ENSG00000290108, LOC100507562, AC012506.2,
KLHL29, EIF2B4, NRBP1, KRTCAP3, FOSL2-AS1, GALNT14, PRKD3, PRKD3-DT, CDC42EP3, GALM, THUMPD2, C1GALT1C1L, LINC01833, ENSG00000274547, ENSG00000276048, ENSG00000224344, ENSG00000290071, PPIAP63, ENSG00000228590, FAM161A, ENSG00000289247, VPS54, PPP3R1-AS1, ARHGAP25, SFXN5,
RAB11FIP5, AC010913.1, SMYD5, DGUOK-AS1, WBP1, EVA1A, CAPG, VAMP5, THNSL2, ENSG00000287362, LINC03052, ENSG00000291126, LOC105373496, ENSG00000289077, FHL2, ENSG00000225328, SLC20A1, EN1, TMEM37, SCTR-AS1, AC068282.2, AMMECR1L, NOC2LP1, ENSG00000287147, ENSG00000232606,
ENSG00000287115, LYPD6B, RND3, ARL6IP6, PRPF40A, GALNT5, PKP4-AS1, AC019197.1, GALNT3, AC009495.3, ENSG00000214369, DLX2-DT, LOC100289479, CHRNA1, CHN1, ATP5MC3, PRKRA, PJVK, FAM171B, STAT4-AS1, MYO1B, MYO1B-AS1, STRADB, TRAK2, ENSG00000277502,
BARD1, SNHG31, ABCA12, IGFBP2, COL4A3, AC017104.1, NGEF, LOC101928881, DGKD, AC124861.3, SLC52A3, RASSF2, ENSG00000182621, PLCB4, ESF1, NDUFAF5, KIF16B, OVOL2, RPL21P3, FOXA2, THBD, ENSG00000279164, CST13P, ACSS1, ENTPD6,
ENSG00000282995, ENSG00000277112, ENSG00000290900, LINC00028, HCK, RNA5SP482, POFUT1, PLAGL2, LOC101929698, SNTA1, RBM39, DLGAP4, ENSG00000289373, CHD6, HNF4A, R3HDML-AS1, KCNK15, AL118522.1, SULF2, AL035106.1, CSE1L, KCNB1, B4GALT5, BCAS4, ENSG00000235415,
ENSG00000236352, SYCP2, ENSG00000273812, ENSG00000289634, AL117379.1, PPDPF, LIME1, SOX18, LOC102724023, ANKRD20A18P, MIR155, ADAMTS1, MAP3K7CL, TIAM1-AS1, SOD1, ENSG00000234509, IFNGR2, ENSG00000249209, KCNE1, LINC00160, CBR3, CHAF1B, CLDN14-AS1, ENSG00000289221, LINC00323,
BACE2, MIR3197, FAM3B, MX1, ENSG00000227702, RIPK4, ENSG00000289513, C2CD2, NDUFV3, ENSG00000289546, ENSG00000230061, HDHD5, HDHD5-AS1, LINC00528, TBX1, MIR4761, ZDHHC8, KLHL22, LINC01637, LOC107985532, MIR301B, ZNF280A, LOC124905170, RAB36, GRK3,
GRK3-AS1, ENSG00000226912, GAS2L1, MTMR3, LOC105372988, ENSG00000279699, SEC14L2, SLC35E4, ENSG00000230866, RTCB, LINC01399, TOM1, AL008635.1, APOL6, APOL2, NCF4, RAC2, CYTH4, CDC42EP1, APOBEC3H, AL031590.1, TMA7B, EP300, SERHL, TSPO,
PNPLA3, ENSG00000224856, AL008718.2, ENSG00000280312, ENSG00000273137, MAPK11, CR559946.1, ENSG00000144455, IL17RE, IRAK2, GHRL, LOC102723663, MKRN2OS, ENSG00000228242, ENSG00000290044, SATB1, NR1D2, THRB, ENSG00000228791, CMTM7, CRTAP, STAC, DLEC1, ENSG00000284669, CSRNP1,
AC092053.2, AC099541.1, VIPR1, CCDC13, CCRL2, CCR5AS, ENSG00000288718, ALS2CL, C3orf62, DAG1, IP6K1, MIR5193, LINC03143, ENSG00000235058, TWF2-DT, NT5DC2, NEK4, APPL1, HESX1, RPP14, HTD2, PDHB, LOC105377155, AC104435.2, LINC00960,
LINC02050, LINC02008, EPHA3, STX19, CPOX, TMEM45A, ALCAM, LINC01990, NECTIN3, ENSG00000242242, PLCXD2, SIDT1, ENSG00000244286, ITGB5, HEG1, ENSG00000239405, CNBP, LOC105374101, TMCC1-DT, LINC02014, AC130888.1, NCK1, NCK1-DT, ENSG00000249540, ENSG00000288585,
ATP1B3, CHST2, PLSCR2, AADACP1, ENSG00000290079, SLC66A1LP, SHOX2, RARRES1, LOC100287290, PPM1L, NAALADL2, ZNF639, ACTL6A, ATP11B, ENSG00000240063, C3orf70, IL1RAP, UTS2B, LINC02028, AC069213.1, ENSG00000224614, PIGZ, MELTF-AS1, CPLX1, NICOL1,
CFAP99, LRPAP1, STK32B, EVC2, ENSG00000287786, KIAA0232, AC097382.3, TAPT1, TAPT1-AS1, CCDC149, TBC1D1, PDS5A, ENSG00000287534, SULT1B1, GPAT3, NKX6-1, PPM1K, PPM1K-DT, FAM13A, DAPP1, PPP3CA-DT, ENSG00000248161, AC004053.1, SGMS2, LEF1

Transcription factor: ELF1 (E74 like ETS transcription factor 1)
